Organism: Homo sapiens
Source: MSigDB 2026.2.Hs, GO biological process

Members (8):
- ZDHHC2 (zDHHC palmitoyltransferase 2)
- EHD1 (EH domain containing 1)
- PLA2G4E (phospholipase A2 group IVE)
- SORL1 (sortilin related receptor 1)
- AKAP5 (A-kinase anchoring protein 5)
- EIPR1 (EARP complex and GARP complex interacting protein 1)
- ACTN2 (actinin alpha 2)
- EHD2 (EH domain containing 2)

Gene list: GOBP_POSITIVE_REGULATION_OF_ENDOCYTIC_RECYCLING
positive regulation of endocytic recycling
Exact source: GO:2001137
